sterol 12-alpha-hydroxylase activity
Canis lupus familiaris, Gene Ontology annotations

Catalysis of the reaction: a steroid + reduced [NADPH--hemoprotein reductase] + O2 = a 12-alpha-hydroxysteroid + oxidized [NADPH--hemoprotein reductase]- H2O +H+.

Identifier: GO:0008397
Parent terms: is a steroid hydroxylase activity; is a oxidoreductase activity, acting on paired donors, with incorporation or reduction of molecular oxygen, reduced flavin or flavoprotein as one donor, and incorporation of one atom of oxygen
Aspect: molecular function
Evidence codes: IBA biological aspect of ancestor; IEA electronic annotation

Genes annotated directly (1):
- CYP8B1 (cytochrome P450 family 8 subfamily B member 1): enables, IBA; IEA
